Compound: GANT 61
Species: Homo sapiens
Database: Probes & Drugs

Targets (6):
- ALDH1A1 (aldehyde dehydrogenase 1 family member A1): biochemical pActivity 5.45
- CYP2D6 (cytochrome P450 family 2 subfamily D member 6 (gene/pseudogene)): biochemical pActivity 5.9
- CYP3A4 (cytochrome P450 family 3 subfamily A member 4): biochemical pActivity 5.5
- GLI1 (GLI family zinc finger 1): cellular pActivity 4.4
- GLI2 (GLI family zinc finger 2): cellular pActivity 5.3
- SHH (sonic hedgehog signaling molecule): cellular pActivity 5.3
